Regulon: HB25 binding targets (part 2 of 3)
Species: Arabidopsis thaliana
Database: Plant Cistrome DAP-seq (O'Malley et al. 2016)
Family: ZFHD
Product: homeobox protein 25
GEO sample: GSM1925740
Assay: DAP-seq on PCR-amplified, unmethylated leaf genomic DNA
Peaks: 24051
Target rule: peak summit from 1,000 bp upstream to 200 bp downstream of the gene start

Genes with a peak near their start, continued:
SQS1, MUB1, PEPR1, bHLH093, APC3, BI1, AT4G11270, ATPI4K ALPHA, AT1G35220, ACA1, AT2G22530, EXO70D2, PLC1, AT5G04830, AT3G22180, AT1G31110, DA1, AT2G28401, BGL2, AT2G17830, APG7, AT1G21370, AT2G15910, AT4G22820, RALFL24,
AT2G13720, AT3G62097, AT4G23880, AT3G25130, KCR2, AT1G70518, BGAL3, AT1G50020, AT2G03010, YUC8, AT4G30680, AT5G58520, MYB22, AT5G43830, AT5G01090, RR24, AT4G35840, AT2G38600, AT3G51210, AT4G40080, UBP3, GUT2, AT3G24542, TPS12, ATERDJ3B,
AT5G51030, WIH1, TBL15, PLL2, AT5G18490, AT3G24640, AT5G56420, AT3G20180, ARFD1A, c-NAD-MDH2, CYP705A5, DGR1, AT3G45090, UBC22, AT3G44380, AXL, ABCA7, AT1G74770, AT3G24670, ASG8, AMY3, AT4G36370, AT1G54500, AT1G31500, IPT9,
GLC, AT5G05250, AT3G58730, AT5G38440, AT1G75370, FIB2, AT5G06490, GSTF12, AT5G03060, EDA16, AT4G03200, MAPKKK20, CYCD2;1, MIR163, AT1G62770, AT4G16070, AT2G16385, UBP9, TT16, CID4, AT3G29000, DMS11, LUL4, AT3G24740, AT2G26120,
CYCB1;5, AT2G27200, AT3G60260, AT3G57030, AT2G01900, SWEET13, AT2G46000, TBL19, AT2G05310, AT5G26622, AT1G75590, AT1G10740, EMB1467, AT3G62260, AT1G61353, AT5G36260, AT5G66390, EMB2768, BGLU35, AT2G47660, AT1G68730, NF-YC8, PUB39, DOG1, AT1G64910,
AT4G09647, AT1G14040, AT2G15292, AT1G04171, AT3G45245, IDL3, AT1G18780, VAB2, AT5G51770, AT1G18390, MES17, AT1G13830, AT3G16330, DiT2.2, Cand2, ZIP6, AT5G52020, GSH2, AT5G26110, PERK13, AT3G56230, AT1G29620, AT5G28491, CALS1, AT5G11600,
AT5G44690, AT5G67620, GME, AT2G26380, AT2G05760, BZIP53, AT2G04800, AT1G52440, AT2G45750, AT2G25400, AT3G46800, PME5, AT5G40150, CHX15, MBF1B, CIPK18, AT4G15450, IDD12, AT1G28395, GAUT13, AT5G17200, AT5G40190, ALMT12, OCT5, AT1G21200,
ARF16, AT1G54095, AT3G26590, RPS5A, MES16, AT1G14710, WRKY24, AT1G48195, TPR1, AT1G80325, AT2G36130, PTB2, AT4G37225, DGL, AT1G27070, AT2G42330, MIPS1, MYB106, AT4G31408, AGP25, AT1G03610, AT5G51812, SKS6, AGP7, HYR1,
LRR XI-23, MIR846, AT5G22890, TLP11, PIRL4, CYP709B3, AT5G50360, AT3G44020, EXPA7, PNC2, ALDH10A9, TCP4, BGAL15, UMAMIT11, HA4, MGT9, HB40, NET1C, WRKY60, CML38, AT5G26360, AT4G35870, AT3G26720, AT3G57700, TTL3,
AT3G20380, PRMT6, AT2G42885, AT2G28490, AT1G20030, AT3G27590, AT1G04390, AT1G17350, AT5G60730, SYP23, AT5G42930, ACI1, ABCB23, AT3G52800, AT3G51950, AT2G30766, AT3G53830, TBL6, AT1G70640, PDF1A, CBL3, AT4G32440, AT4G00755, OFP18, FUS6,
PME7, AT3G10595, CLS, NMNAT, OPT2, AT2G43150, AT4G17690, AT5G24690, HCAR, FHY3, AT4G13580, AT2G22802, AT2G24755, AT4G28025, CERK1, CYP97B3, WRKY21, AT4G15970, PHS1, XTH24, AT2G26030, AT1G12850, AT2G20110, LRL1, AT3G14075,
AT1G67060, AT1G02965, AT2G28725, AT1G19530, AT5G22400, ROC7, AT3G05193, AT5G54420, AT4G32460, AT3G10040, REV1, AT1G64150, AT1G23390, ArRABA1h, AT1G04445, AT4G10200, AT2G31100, CW14, AT1G16630, AT2G33550, AT3G11350, AT1G47278, AT1G27670, AT4G36960, LCR42,
AT5G15320, AT1G68390, IPK1, QWRF8, VPS2.3, AT1G57540, AT4G33310, AT3G51110, PLE, OFP11, AT2G44510, GBF6, AT1G72580, AT3G56540, AT1G05291, SCPL11, CYP709B1, AT1G59550, AT4G20080, AT3G43410, AT3G62640, VSR6, AT3G19310, SFR2, AT3G02320,
PLP1, AT1G74300, AT2G44030, AT5G17380, IDH2, CYP96A5, TIC55-II, ERF2, EXO70D1, PMEAMT, AT1G61065, AT3G27990, AT5G61570, AT1G60890, AT1G35250, CHIL, AT1G13360, SCRL12, AT1G43330, LHCB3, AT1G32190, KT1, LOG9, AT5G20810, AT5G41750,
PGM3, AT1G19110, UGT73C2, BGAL4, PDIL1-6, PERK8, AT1G01073, ACHT5, AT1G44191, BGAL12, AT3G01740, AT1G23150, AT4G30350, AT5G12100, SPS1, AT1G67780, AT1G62030, MIR165b, CAT2, STP2, AT5G39090, AT1G60200, XTH1, APT3, AT1G64430,
SHB, AT3G24216, WRKY10, AT4G18372, PUX2, PUX4, AT5G46560, BRCC36A, LCR34, AT2G18600, UBP13, AT2G22425, ABCC4, AT3G22220, AT3G23180, AT1G59725, AT2G11910, AT5G24210, AT2G36930, MPPalpha, AT1G78060, UMAMIT36, ADR1, AT5G01800, EXO70G1,
CLE11, AT3G11290, AT5G28442, AT3G27831, LCR13, AT3G49830, CER4, AT4G33905, AT1G06640, AT5G24500, AT2G25790, AT4G10030, AT3G48240, AT4G10970, AT1G28020, AT1G26880, CRK10, AT5G25170, SARD1, AT5G53110, UGT73B5, AT4G11030, IWS2, AT5G35510, AT5G64480,
AT1G45243, AT1G73110, GFAT, AT2G14060, HSP101, AT4G03220, LCR40, AT3G22436, AT5G43150, AT4G12450, AT1G09490, AT3G61170, AT5G47310, AT1G74290, AT2G41920, DMT2, LCR85, RPL34, AT1G27710, CYCA3;4, AT3G30841, AT4G32760, AT2G30120, ACA7, AT2G27800,
AT4G36820, EDA35, TAA1, AT1G11270, LPLAT2, AT1G75530, LPR1, AT4G05160, AT5G06770, AT1G79470, AT2G10602, AT5G60580, AT2G05294, SCO1, AT5G44540, CYP718, NCED2, ckl8, AT1G21060, AT3G13690, AT3G26130, AT4G25585, AT1G04280, OMT1, YUC11,
MYB99, PAS1, BZIP9, AT2G43890, PRK4, AT4G25790, AT1G60900, AT5G23903, AIB, AT4G34588, AT3G12880, RGL2, AT4G08949, AT4G20880, AT1G53420, AT1G67590, AT3G51750, AT3G20930, AT3G22421, AT3G22345, FH6, BPM2, EXL4, AT1G66250, AT5G57035,
AT3G59170, NHX4, AT4G27480, BSL1, Prx37, AT1G31710, AFP1, MYB34, AT1G50380, ATL6, CESA9, AT3G19895, LCR67, AT1G19390, AT3G24120, AT2G04920, AT2G22580, AT5G57815, MES10, CYP97A3, MIOX4, AT2G20210, AT5G55056, MHX, BSK1,
AT5G62890, AT5G46010, PMAT1, G18F, AT3G11530, PIP1A, ADS4, RPI2, MIR167a, AT3G49744, AT3G19430, AT1G30860, AT4G06639, AT3G23840, AT5G63130, LCR75, AT2G20465, FT1, AT5G41300, AT3G55180, AT3G12100, AT2G29040, AT1G17744, XIG, AT5G28630,
VIT1, AT2G17590, AT3G54100, AT2G16530, AT1G71200, AT2G47280, AT4G28780, AT3G01513, AT5G14020, PROT2, AT5G42591, PAO2, AT5G01320, AT4G22390, CEV1, AT2G32795, ATG18H, COPT6, AT5G07330, AT3G21450, AT2G44925, AT5G05350, AT2G22805, MEK1, PLL1,
ROPGEF7, AT4G32190, AT2G17150, AT4G16765, RST1, AT1G52360, LAC12, AT5G59020, AT3G44710, AT4G37020, CYCP4;3, AT5G12350, DL1B, LCR54, CYP71B19, CVL1, VIM2, AT3G06990, AT1G69570, mtHsc70-1, AT1G27700, AT5G26080, AT5G07710, AT4G39760, CID9,
AT3G27835, AT3G27390, AT3G50320, CNX1, AT4G18860, NF-YB8, AT2G40820, AT3G05170, SS1, AT4G24200, CYP707A2, AT1G80831, AT5G17830, AT1G62863, AT2G23690, AT2G43871, AT2G30310, AT4G29620, AT5G05030, AT2G47820, AT5G07571, AT5G53592, AG, PI4K GAMMA 7, AT5G55855,
HVT1, AT5G19890, AT5G12880, AT5G54150, AT1G48490, AT4G31510, SAH7, UPB1, AT5G48960, AT4G08875, AT4G08250, CSLA02, AT2G32280, AT3G57157, AT2G34315, DEL3, AT3G19300, FMO GS-OX1, AT4G33070, AT2G47360, AT5G47730, cPT9, PTR4, CRR4, AT5G27490,
AT5G64420, AT1G33750, AT1G12620, AT5G27710, AT5G12950, HRS1, GRF1, AT3G25290, FIS2, HA1, AT5G37000, ARO1, AT3G49650, LAG1, AT2G41380, JAL22, AT1G77640, FLA13, AT2G41178, AT3G45110, AT3G21490, FAR7, AT4G18823, AT4G04790, AT4G29250,
SCRL17, AT3G01890, AT2G28080, AT4G29035, CuAO1, AT1G20690, AT4G34790, AT2G24350, FAS1, PDLP3, AT3G47920, FUS9, AtIPCS2, AT3G16780, RLP45, AT1G22440, Tic20-IV, MAP70-5, AT2G28370, AT3G50230, CID6, TMO6, AT5G36980, CYCA2;3, AGP24,
AT2G10537, AT5G18130, AT4G32020, ATSERAT3;1, CESA10, AT5G17720, AT2G04810, AT1G52565, AT5G14460, FSD1, ORP1D, AT2G03370, RTM1, TBL3, AT3G58510, AT3G55760, AT5G53020, AT1G34490, AT3G10610, AT2G37130, ROPGAP3, AGK2, GA3OX3, AT2G10608, AT2G47320,
AT3G46310, AT3G29050, SQP1, AT4G31320, AT1G73950, AT3G15200, GolS3, AT3G23270, SK19, THAS1, AT5G56200, AT1G32720, AT5G53410, AT5G06670, BG5, AT3G28570, AT1G77655, AT5G65440, AT3G46470, AT5G49250, PATL1, STY8, BLH1, AT4G16850, AT2G22155,
INT1, AT2G19420, ATG6, HVA22J, MYB5, AT1G74780, BIO1, AT4G05553, AT1G17345, AT5G05650, MKP1, AT2G25370, RPN13, CYP710A3, AT5G23430, AT1G50290, RGXT3, GGPS2, AT5G50370, AT1G52695, BBX19, PRB1, AT1G29240, EMB2001, ALDH10A8,
RALF1, AT2G25735, AT1G69710, SEH, AT3G01322, DRB3, AT1G77746, BOR1, AT1G64800, AT1G71900, CYCD5;1, ASF1B, AT1G06760, AT3G29075, AT4G23030, AT1G09195, HCC2, AT3G49300, ABCG12, AT3G09975, ILR3, AT2G15320, PUM20, AT5G62780, COI1,
AT4G39345, AT3G42860, PTAC16, AT4G08960, SEN1, AT5G51010, AT2G22370, AT4G11750, CYCD7;1, FOLB1, AT1G80930, AT5G42146, MKS1, AT5G63270, AT4G39360, AT5G23380, AT5G43401, OMTF3, AT3G07080, AT4G16146, AT1G66900, AT3G23255, AT1G48230, SNC1, AT4G00124,
GPAT6, AT1G55207, ESB1, CNGC12, PSAK, AT2G43470, AT1G09510, AT1G55690, AT1G11210, AT5G41830, ATB' BETA, AUL1, AT5G04840, AT1G10657, AT3G10815, AT1G12390, AT4G32950, CSLD4, AT3G29760, CYP82C4, 5PTASE11, CLPP6, LARP1a, AT1G36390, HA2,
AT5G41280, AT1G51330, NUDX27, RKD2, AT3G59670, AT5G39520, AT3G21140, AT4G01270, AT3G11000, AT4G01410, TSF, AT3G58240, XTH28, MCM5, AR791, AT5G49900, AT4G18596, HDG11, RPA, AT3G02250, RR12, AT2G04620, AT2G43850, AKR4C11, AT2G21725,
AT1G23100, GPDHp, AT1G74088, AT4G23882, AT3G25270, AT5G43680, AT4G05040, ABCG35, M17, SMAP1, EMB1895, AT5G54520, SUC5, NIK2, AT4G27740, AT1G77660, AT5G06020, ABCB9, AT5G42895, AT5G58530, AT1G22651, GAUT15, LAC5, AT1G20550, AT3G11110,
STY46, SPL11, EDA39, AT1G75280, LCBK1, IAA16, RIP4, AT3G60910, AT3G62499, TRM17, AT3G63090, HTA6, AT3G44180, PUM15, SUVH7, MAKR4, AT3G19035, MCT2, AT2G27315, MLP34, LURE1.1, EC1.4, AT2G34320, AT2G35680, COBL6,
AT5G45310, CEN2, ALDH2B7, ARI9, AT4G01915, AT4G26375, AT5G40790, CYP79A3P, AT1G74820, MYB42, SCL33, AT1G43320, AT4G39020, AT1G54950, RBK1, AT3G16900, OCT4, AT1G05090, PP2-A15, AT3G13226, SUF4, AT1G64295, TRM11, AT2G43260, DTA2,
FUG1, AT5G38010, AT2G40260, AT4G32640, UGT71B1, AT3G60090, AT5G13720, OTP82, LCR81, AT1G69760, CRP4, ARF9, NF-YB1, TES, AT2G04115, RGF7, AT3G62220, BT3, AT1G02305, TGA1, PIP5K5, COV1, AT4G22580, AT2G18590, AT4G02733,
ABCC2, AT5G10050, AT2G17000, AT5G61190, AT5G48460, AT3G44820, BSK3, ABCB18, ERF71, AT4G24340, AT1G15530, AT5G44390, AT5G44572, AT2G04063, AT1G35630, AT5G07400, AT5G11940, PDIL1-4, AT4G23720, AT3G51200, SNRK2.5, MLO11, AT2G12475, AT1G06148, APR1,
TOPP9, AT5G07020, AT5G53100, AT5G43450, AT1G29540, FOLB3, MLP165, AT4G14226, AT3G15250, AT5G19960, UNE9, AT4G36970, AT1G16670, CYP71B2, AT3G62735, RKD3, AT5G14130, AT1G17285, CID12, MAD2, AT1G16020, CIPK12, PAP20, AT2G44250, AT5G35695,
BBX29, AT3G45275, RPP27, AT4G29103, AT4G21250, HMGB5, FRO2, AT2G32360, AT4G10870, AT1G11120, BIN4, RCA, PDF2, AT4G26650, AT5G59110, AO, AT1G53710, AT2G23672, AT4G20200, AT1G54980, AT3G11780, TOC64-V, APT1, AT4G28650, COBL10,
XLG3, GPAT8, NAM, TSB2, CPK30, AT1G60360, AT1G30670, AT5G47620, ABCG24, AT5G56850, AT1G13195, PK3, AT3G59870, SDH2-2, EDS5, AT1G61280, CYB-1, AT5G25960, AT3G15260, MYB62, KP1, AT3G20640, AT1G57760, AT1G21400, SDG4,
QS, AT1G32930, AT2G31218, BARS1, CKI1, AT4G17483, AT5G18407, CLE18, AT2G44760, AT3G01880, DPB2, AT1G22110, AT1G77680, AT3G10060, AT2G40910, AT1G20405, AT5G05600, CYCD6;1, PATL2, AT3G12775, AT5G52840, AT5G04730, ROPGEF4, SEC1B, TPS8,
AT5G50361, AT5G47710, AT2G46140, AT5G25550, AT2G46040, SRF8, AT1G55260, SVB, UGT75B2, NAC073, AT3G32160, AT3G50810, AT1G43900, SUP, ETO1, AT3G48760, DML3, AT2G34655, AT5G16590, AT5G56400, AT5G27140, IRX15-L, AT1G23340, AT4G01890, HB-2,
AT3G46080, AT5G27220, AT4G24275, AT2G17930, AT2G32295, AT5G38378, AT1G73610, GPAT4, AT2G18360, AT5G03406, BON3, AT3G05155, RBCS2B, AT5G27495, AT5G41870, SCD1, AT1G77682, RTFL4, AT2G18070, AT3G53970, AT3G53360, AT2G02170, AT3G52660, AT1G14450, AT5G06270,
NG1, AT1G64830, PMSR3, QRT3, AT3G48060, AT1G69900, AT4G01400, AT4G28290, AT3G07320, AT1G44960, RPA70C, AT3G13950, AT1G43810, AT3G58000, emb1211, AT5G23280, RAV2, EMB1873, GulLO2, GH9A1, GGT4, AT1G62520, LCR38, AT2G44940, AT1G06060,
SAHH2, AT1G80470, AT2G15780, ABCI15, AT4G14305, bZIP7, BZIP27, AT1G64190, ABCA5, AT2G40390, AT1G50410, AT1G47389, AT4G27930, AT1G51645, AT1G15060, AT2G05635, AT1G75620, AT1G50580, AT1G62330, AT2G18750, AT4G02480, HR1, AT5G04960, AT4G13330, BLOS1,
PUB9, MIR824, AT2G04750, LOX2, AT2G34355, LON3, AT5G14120, AT2G12900, AT1G56553, MIR156e, POR, BIR1, AT1G20250, CLO4, AT1G50970, AT2G22905, AT1G76460, BCA4, AT1G76878, AT2G04740, CID3, ABCC5, HAT2, AT2G21300, AT1G34300,
AMT1;3, ATR1, AT3G25080, LON4, AT4G13060, SYP32, AT1G44010, AT5G18160, QKY, KMS1, DAW1, PUM4, AT5G47480, AT1G34844, BGAL8, AT4G25433, AT3G15900, AT1G12660, LCR36, AT4G28940, AT1G56720, AT1G53400, AT2G46360, AT5G48430, MDO1,
SRO1, AT3G56610, AT1G36380, AT1G15620, TT1, AT3G15810, AT2G02570, MAPKKK15, AT5G46090, AT1G11550, AT3G26700, AT3G44780, AT2G38920, AT2G39870, AT3G25930, HO2, AT1G58220, AT4G17000, CYP71B25, AT1G20110, AT5G63250, AT4G12530, MSS3, AT1G54280, AT5G18610,
Plsp2A, AT5G01280, AT5G62510, AT4G22650, AT4G00070, TIP1;3, SVL1, AT5G52420, AT3G05770, AT1G24010, MYB3R-3, AT5G27830, LBD20, AT2G16200, AT2G20230, AT3G60200, IM, AT2G18850, RLP44, GLR2.6, AT3G61723, AT5G48657, SK3, AT1G47740, AIP3,
AT1G20530, AT1G62730, AT3G61560, AT4G36510, AT5G53140, BOU, AT1G03103, AT2G31420, AT1G10586, AT3G11300, ARFA1D, AT5G55900, AT1G79130, AT5G41992, CNBT1, PGR7, AT4G00895, AT1G06090, AT1G22470, CER3, ALDH12A1, FYD, AT2G20619, WRKY54, MEE47,
AT4G22660, IPT5, AT1G58230, CYCP3;2, AT3G23350, XPL1, AT3G10820, KU70, AT3G10035, AT5G42690, ORC3, MIR172e, UNE4, GSTU19, AT1G78460, AT1G49840, CYSD2, AT5G39080, AT5G40030, MIR395c, CNGC15, AT4G09560, GI, AT1G64470, AT5G40410,
AT4G01920, AT1G17010, AT5G02170, AT1G77530, AT2G35070, RHB1A, AT2G05260, AT4G32800, AT5G46295, PDLP2, AT4G32390, EXPA21, AT2G40240, AT1G14640, GSTU9, ROPGEF13, CYP705A1, PRF5, AT4G13245, AT3G49210, SRF3, AT1G34050, AT4G36032, AT3G42550, AT4G26470,
AT5G05282, AT2G28671, AT3G58250, AT2G03310, AT5G35160, SAR2, AT3G45080, AMT1;4, AT5G49210, AT1G17400, AGD11, GRL, CIPK5, AT5G42330, HB22, SOT16, AT2G37440, AT3G01250, AT3G01185, ABIL3, AT4G12090, MKK2, AT4G21902, AT4G33560, AT4G13992,
AT3G32980, AT4G17830, AT4G11970, AT5G38620, AT2G21760, AKR4C8, AT4G22440, CYP38, MLO3, AT5G45620, HD2C, AT3G29740, AT4G27620, AT2G37880, AT1G23980, RHM1, AT1G33020, AT2G04100, AT5G05230, AT3G47200, AT1G11925, AT3G24060, AT5G65170, AT3G14185, AT5G09580,
AT5G16160, HB5, AT5G41170, HAM2, HS1, AT5G40340, AT4G29580, AT4G22750, AT2G17600, OPT6, AT4G34600, AT1G75880, AT3G43890, AT2G29452, AT4G12210, AT5G03980, AT3G43180, RALFL21, MYB12, RALFL34, UMAMIT32, AT1G19170, BGLU40, VCL1, NAC064,
AIL5, ABCB6, APS1, AT1G52330, VIP2, AT2G38510, CRF1, SPX2, SPT42, SGS3, AT5G24070, AT3G41979, AT3G07150, AT3G56270, AT1G75870, AT1G22930, RBOHA, AT1G77093, AT1G20823, AT5G26770, AT4G39720, EMB2745, AT5G05060, AT1G77800, AT5G62620,
AT2G31271, AT3G44870, AT5G67340, ABCG10, AT2G44600, AT1G32730, AT1G45010, AT3G07195, AT5G19175, CNGC7, GONST1, LBD10, AT4G30060, AT3G49610, AT3G19030, RCI3, CID7, MAKR1, AT5G22430, AT4G31930, AT1G66690, AT5G05598, ATH13, AT5G38610, AGL57,
RRP41L, AT1G51810, GNL2, AT5G05330, NANA, HSD6, AT5G17080, UMAMIT29, AR401, AT1G17410, PHE1, MIRO3, BLH2, CCB4, TBL42, AT1G28007, AT5G37160, GH9C2, AT4G10150, AT5G62290, OEP37, XTH11, SOS4, EXGT-A3, AT1G27040,
BRC1, CYP71A21, AT5G58920, AT4G23370, AT1G78560, AT5G62110, AT4G25770, AT3G44190, PLL3, SHI, AT4G19430, AT5G12890, AT5G13600, PPDK, AT1G50720, AT3G60770, AT3G18250, AT5G05820, EMB2271, AT4G32100, AT2G45540, CYP89A3, THX, AT4G10220, AT5G52670,
SKU5, AT5G51910, AT1G34020, AT5G28465, AT1G53190, AT4G19720, AT2G36410, AT3G58880, AT3G26930, AT3G54802, AT3G30580, AT3G11310, WIP4, PHT1;1, AT4G16560, AT5G43260, AT1G48280, AT4G16150, AT3G15470, AT2G20100, FDM3, AT2G39518, AT3G17850, HXK2, AT4G00880,
SWEET12, SYP52, XYL4, AT1G62050, AT5G55750, AT5G42430, OLI2, AT4G14730, CNGC8, AGL71, PTR1, AT1G19540, ATMS1, AT1G75150, AT1G11780, AT4G22170, AT5G54400, MEE12, TAT7, OTP81, AT3G60780, SBPASE, AT1G21950, AT1G48598, UMAMIT6,
AT2G20010, AT5G21950, AT4G17612, AT4G29890, AT2G26110, AT5G61240, BOP2, AT5G40348, FLN2, AT2G25560, CML42, AT3G49000, AT1G77840, AT1G08180, RKD4, TET15, AT3G05936, GLR1.4, AGP12, AT5G11660, AT1G22550, AT1G22510, TRY, AT5G02930, AT4G30240,
AT2G46170, KNATM, GLCAK, AT1G43665, AT1G06645, AT3G13980, AT1G76170, PAF2, AT1G73325, AT1G51120, AT1G28281, AT1G64290, AT4G10190, AT3G29036, PSD, AT1G21730, AT5G11310, AT5G39365, RMA2, AT4G19180, GH3.17, AT2G25310, AT1G22610, AT1G49960, LACS3,
AT3G02290, EMB3011, AT5G15265, AT3G15070, AT4G14000, ASL15, AT3G44713, LSU1, GLN1.3, AT5G47740, AT5G40470, GATL3, AT2G33640, AT1G01490, AT1G60370, AT1G26799, AT2G35820, AT5G19485, AT4G23860, RALFL22, FAH1, AT1G63520, AT3G59200, AT1G26771, AT1G73600,
AT3G61400, ATMDAR2, NHO1, HDG3, RRP41, EXPA17, AT1G14470, AT5G38760, AT1G75600, AT4G17453, NF-YA7, CLT3, PMT6, UMAMIT22, ANAC026, CSY5, AT4G04730, LURE1.5, AT5G16220, 3BETAHSD/D1, AT2G29780, AT1G42440, SIS3, AT3G22270, AT1G11360,
EMS1, AT4G10820, AT5G06280, AT2G41730, AT3G20030, AT3G03700, AT1G22100, AT1G73210, AT3G12850, AT3G24260, AT5G65480, GA3OX2, IBH1, AT1G73780, AT5G41630, ACS4, AT3G20460, AT2G27520, TPR12, AT4G31790, VPS46.1, AT5G03500, ASP3, WRKY49, TLP18.3,
PDC3, NPR3, AT1G20967, AT4G32370, AT1G20970, PGSIP7, AT1G73430, cwINV4, LBD27, WRKY59, LEA18, AVP1, AT3G14780, AT3G49305, AT4G23740, AT5G13350, AT3G22520, CPK22, PP2A-1, AT3G29140, MEE59, AT1G36310, AT3G16530, AT4G38052, MCA1,
CYP94B1, AT2G47530, AT1G31130, APO4, PSI-P, FLS5, MYB64, AT1G65342, RALFL13, AT2G15440, AT1G72590, AT2G43140, AT2G40520, AGO1, AT1G11112, AT5G03050, OXP1, CCS, PARP1, AT3G19890, AT1G52155, AT1G09550, DGK5, AT2G40560, AT2G15770,
AT4G16024, SBP1, AT3G06840, AT4G00893, GA20OX4, AT5G55580, PDH-E1 BETA, AT2G32190, RUG3, AT5G37710, DRD1, SUC2, AT3G57890, AT1G51538, AT1G22060, AT2G46420, AT5G10620, ILR1, AT3G05935, MIR399b, AL7, AT2G40570, AT1G61590, AT3G42970, AT1G01990,
SNC4, AT4G00985, AT4G23205, AT1G65710, LEA3, CDT1, AT4G19450, FBL17, B70, AT1G23205, AT1G34770, AT4G16550, RAB8, AT4G32272, AGL95, AT5G28820, ZFP5, AT1G52070, AT1G72090, AT5G16170, AT1G61240, ELIP1, AT4G08455, DABB1, AT1G32360,
AT4G08550, AT4G33660, BIP1, AT5G51890, AT5G07820, AT4G20160, AT5G54750, AT4G02370, HB-12, EFS, CYP705A32, AT4G23120, RIP3, AT4G36590, AT5G55530, AT2G44220, AT3G11490, CYP81K2, MAN7, GLTP2, ARFB1A, AT5G16340, AT1G54520, AT3G32180, KUP10,
AT3G45690, AT5G44730, GSR 1, AT5G06370, AT3G22260, AT3G55672, ZIF1, CYP710A4, NAS3, EDA40, EPS1, AT3G12915, GCR1, AT4G09690, AT5G18090, AT5G36080, GLDP1, AT3G11100, AT3G27884, QRT2, AT5G04090, AT5G65575, AT1G48070, DL1C, AT4G11290,
iqd32, AT1G43770, PYD4, PYD1, AT5G59790, ATHB-15, AT4G30690, AT1G76940, CYP72A9, AT1G68340, DOF4.7, AT4G21366, AT4G13710, AT5G40620, CYCP4;1, AT1G16858, AT5G49215, AT5G01300, GDU2, OST1, MIR156d, AT5G27430, LNG2, AT5G37250, DHNAT2,
PPX2, UCL1, AT2G35290, eIFiso4G2, AT2G21120, AT5G51400, ORP4A, EXL2, AT2G03780, Cand1, ZFHD1, PPC1, AT1G53541, AT3G60150, MUR1, AT3G49810, AT1G08580, AT1G05270, AT5G61590, UGT71C3, UGT71C5, AT1G20310, CPL5, AT3G28670, AT5G42420,
RNS1, VPS60.2, DDI1, AT1G77580, AT3G27180, AT1G11200, AT1G68350, PTB1, AT3G27050, AT5G48900, AT3G27480, AT5G05400, EMB2816, PIPK10, AT5G58900, AT1G66460, AT2G17705, UK/UPRT1, AT2G36500, ATL3, AT1G24145, AT3G25572, AT1G62305, AIR9, NF-YA9,
AT1G12672, AT3G47000, AT1G10000, AT5G50230, AT3G22850, AT5G16120, AT2G24310, MSH5, AT4G10600, AT1G03820, AT2G44578, LOS4, AT4G32480, AT4G22666, AT5G52280, AT2G19160, ENODL20, AMR1, TKI1, AT1G68630, AT4G08555, AT4G01245, sks7, MIR857, AT5G32470,
BETA-OHASE 2, AT4G13220, LpxD1, AT2G26690, AT4G05140, AT1G10190, AT3G45555, AT2G40815, AT1G11850, AT3G23200, TMK1, NUDX1, AT5G20225, AT5G13500, AT4G01020, E1 ALPHA, AT3G07400, EFE, ZAC, AT2G27240, AT3G26340, AT2G05914, ABCG20, AT2G24670, AT5G55050,
MIR166d, LEP, ALDH2C4, AT4G39050, AT2G05330, EIF3A, AT3G24450, scpl10, AT3G61930, RKP, AT2G37290, AT5G45530, AT2G40310, AT5G19590, CLPX, AT4G20820, SAMC1, SAY1, IQD19, MYB73, AT5G52815, AT2G24140, CARA, PHT2;1, AT2G15025,
PIMT2, SULTR3;4, ESC, NHX1, HSL1, MTACP-1, MPK9, LCR24, SEC, RHS18, AT2G36650, TSC10B, AT1G71980, AT5G22390, AT2G28660, AT3G48237, SCL5, GSTU3, AT1G20590, BZIP25, AT2G21570, AT5G10770, ARP7, AT3G57210, AT5G38910,
WRI1, AT5G20110, AT5G10290, CYP71B14, AT3G29630, AT2G05518, AT5G53900, AT4G24060, AGT, AT3G06330, AT3G15080, ARF1, AT2G10260, AT3G61410, AT5G58390, AT5G01710, PTP1, HAG1, AT1G05990, AT5G10210, AT1G47780, AT1G68110, AT1G03620, AT1G75000, WES1,
AT1G67148, PI, RTFL3, OLEO4, AT3G06868, AT1G22980, AT2G36090, AT5G11010, ATXR2, AGL21, BRI1, AT5G04480, SKdZeta, AT1G49290, WRKY69, AT3G13670, PIP3, AT2G36571, AT3G57070, AT4G13450, HIPP22, AT3G06600, AT4G37520, NTMC2T4, AT1G09710,
AT1G11630, AT5G66370, AT1G13930, APY1, BON2, ENODL19, AT5G50410, PAP9, AT5G40880, AT5G45880, BCAT7, AT1G69890, MEB2, ALMT1, AT3G07810, ERF8, AT1G12030, AT2G01510, AT1G22403, RGP2, AT5G51490, CYP94B3, AT2G04305, AT1G77330, AT1G31510,
IDD11, CSLB01, AT5G42840, MAKR6, AT5G26890, SCAMP5, AT2G35850, AT5G06685, AT5G18500, PC1, AHP4, AT4G18340, TOPP5, CBF1, AT2G43500, EBS, AT1G18700, HL, AT5G15910, AT3G05905, CYP79A2, BAP1, AT1G28030, AT3G09950, AT5G15680,
RALFL14, AT3G20900, AT3G30200, PGDH, AT5G52750, AT1G57565, AT5G05910, AT4G11190, AT1G80940, CLPR4, PUM6, AT5G63280, AT2G35130, CAT1, MIR822, MYB4, AT2G41120, AT1G04330, HIPP25, J8, AT4G18580, CYP86C1, QWRF6, FMO GS-OX2, AT1G05790,
AT3G52605, ENODL1, KCO1, AFP2, AT3G46270, AT1G23120, AT1G65481, AT4G27840, AT1G03022, AT5G45428, AT3G53075, AT4G20150, VHP2;2, AT4G18425, BRL2, AT5G10150, AT2G20463, AT4G30670, AT3G27140, AT5G63640, AT5G55180, PHV, AT4G29680, Phox1, AT3G05860,
AT1G22910, AT2G16630, AT1G77992, AT2G30550, AT5G15790, AT3G50550, AT3G59130, XPB2, AT4G31640, AT4G20920, NIP2, DIM1B, AT3G27110, PUMP1, AT1G73620, LETM2, QWRF4, AT1G29220, AT1G62420, WRKY29, AT3G51410, GC5, LCR17, GAUT14, WAVE5,
AT3G23310, BEH2, AT2G13840, LBD8, PAP15, VIM1, AT3G45480, AT5G08310, PMD2, EC1.1, AT3G57220, KUP6, DRP4C, GONST4, ERF9, AT3G45242, AT5G28824, ddf2, RAB7A, AT5G14360, RALFL26, NAS1, MES8, NAF1, AT3G20820,
AT2G19970, ATRER1A, AT3G47510, FIP37, AT5G41450, AT2G24545, HDA15, MTN1, WRKY74, AT1G32740, AT3G24790, GALK, BMY3, AT1G71970, TUBG1, AT4G16745, Cand7, AT3G20850, AT2G41930, AT1G70150, AT1G34315, AT5G45790, ATCSA-1, FDH, AT5G37150,
PAO5, PnsB3, AT1G67580, AT4G16807, AT3G60540, APC10, AT1G72010, TTL4, AT3G25970, PIRL9, AT2G17940, ABIL4, LOS2, AT4G18060, AT2G26730, AT3G50900, AT3G62422, AT1G14210, AT1G18900, CYCA1;1, MYB80, AT5G52930, AT4G13230, AT4G12140, AT3G48450,
RGE1, RABG3E, ERF38, AT3G29970, AT1G09040, PPa5, AT1G13630, SWI1, LPPepsilon2, AT2G28540, ERD7, XK-2, SK1, SYNC1, AGP41, SAD1, AT2G20620, GATL10, AT2G19410, AT3G01324, AT3G44370, AT4G04745, AT1G56220, AT1G49870, AT2G37750,
NAC1, TT5, AT1G62790, AT1G19320, AT1G19410, AT2G14045, AGP30, AT4G02690, BGLU43, AT5G08505, AT2G34890, AT3G05525, SFH3, AT4G24090, AGD8, NAC032, XYL1, MSL9, AT1G26790, CDPK2, AT5G41810, AT1G34270, AT1G01310, AT3G25700, UMAMIT35,
AT1G18871, AT2G22145, AT4G00980, DEG12, AT2G19050, AT5G41970, mtACP3, SKS2, AT1G04490, AT3G48490, AT5G45660, AT5G45840, AT5G02480, AT5G45020, AT2G36260, AGL33, EMB3113, DRP3A, BETA-TIP, CAT6, RCAR1, AT4G13840, AT3G62336, GSH1, AT1G69190,
AT5G16230, AT3G43980, AT1G23910, AT1G53040, AT5G07152, TBL12, SAP7, AT2G05410, AT5G23900, AT2G26230, AT4G17585, PSK1, AT1G22190, AT1G58390, ABA4, AT5G66150, AT2G34040, AT3G45850, AT5G62770, PPR40, AT4G08151, AGP23, SCRL19, AT4G19160, LSM1B,
LRX2, AT1G02540, SULTR2;1, PCK1, AT5G10580, AT3G59800, AT5G10560, AT1G30690, BAC2, SCL30, AT1G24210, AT5G60650, AT4G32295, FMO GS-OX5, TAS3, AT4G13190, AT5G10420, AT1G65120, AT3G60238, AT3G06770, AT1G78150, AT3G53550, FER, AT4G32090, KOB1,
AT1G78480, AT5G04020, AT4G28010, AT4G22420, AT3G60897, AT5G46550, MES4, AT5G17580, AT2G20605, AT4G14290, PTB3, HMA4, PPI2, MIR417, SHM4, NAC044, AT4G17720, AT5G50011, AT1G14770, DML1, AT5G02430, DIN11, LHB1B2, AT1G23000, AT2G20080,
ERD14, AT1G47915, AT3G04020, AT5G60335, AT2G22320, AT3G22800, AT2G28460, AT5G51650, THE1, AT2G43860, AT1G07300, AT1G33070, ZF2, NPC3, AGL99, LUL1, CBL8, AT5G60964, AT3G62620, PIRL7, TIP2;3, SWP, AT1G01305, AT5G20970, AT5G25530,
bHLH39, TRA2, AT3G25150, LBD9, EDF3, LCR32, ARF3, CYP86A2, AT4G30990, AT4G03140, AT4G14020, VDAC5, AT1G08032, AT2G01460, AT5G57410, AT5G25310, NAT12, AFB2, AT3G27400, SCRL25, AT2G17845, AT5G53780, AT5G10950, KNU, AZG1,
AT3G16060, NIC1, XBAT32, AT1G50100, AT4G31480, AT5G42010, CYP79B2, AT5G51580, PIRL1, VLN4, RWP1, AT1G53635, AT2G39855, UGT85A1, AT5G51000, AT4G25920, AT1G29790, AGL97, PRS, AT4G22870, AT3G46610, MBD10, TOC75-IV, AT2G31370, AT3G02740,
PKP-ALPHA, SYCO ARATH, DME, AT4G16240, AAE16, AT1G03830, AT3G01950, AT2G30615, AT5G65360, AT3G17265, AT2G12875, APR3, AT5G43710, AT1G80850, MC3, AT5G35950, AT2G18690, AT2G32905, J2, AT3G30778, AT5G59530, AT4G10810, AT4G22120, AT4G11430, IBR5,
AT1G80510, MIR390a, AT3G55190, AT4G10520, AT5G09800, GLP8, CAL, AT5G37470, AT2G42040, GLR5, NAC001, AT1G24388, AT4G39040, TIM, AT4G29560, GIF2, AT1G68770, AT1G11860, AT5G44590, PLC9, AT1G23710, AT3G53820, ACR3, AT3G18050, OSB3,
FaTA, AT5G43190, MYB63, SDR1, AT2G22890, AT5G48740, AT3G50560, AT1G60590, EPF1, AT5G08570, AT2G21220, UGT72E2, PRT1, EIF2 BETA, AT2G15740, EXLA3, AT2G01800, CAM3, AT4G00600, AT2G31050, AT3G52920, HEN1, TCP10, AT5G48470, AT1G77855,
AT3G46370, AT4G32970, AT4G10780, AT4G04580, MYB96, PSBQ-2, AT1G78476, CES, AT1G04430, AT1G14730, AT3G53470, SCRL6, AT1G78210, AT5G65180, GBF1, AT5G50880, AT5G37920, AT1G27850, TBL24, NAI2, AT5G19580, YSL5, AT4G12830, AT4G30662, AT3G05727,
PMT5, AT5G11130, AT3G62560, AT4G28340, AT1G14220, AT4G13100, AT4G34560, AT3G50150, AT4G25600, AGL78, AT3G52870, HRGP1, VGT1, AT2G27650, AT1G19200, AT3G04850, AT1G05120, GA3OX4, AT1G26680, AT4G16220, AT4G03723, RALFL4, AT2G26860, UMAMIT34, AT4G33040,
AT5G19540, AT5G47390, AT1G62320, AT3G27570, ATSAC1, LCR60, GDU6, AT1G41920, MAP65-9, AT3G11960, PGGT-I, SAMC2, AT3G24420, CYP71A20, CHX9, MUB6, AT3G14240, AT5G62350, PP2-B5, ASN3, AT3G44150, AT1G10652, ORP1B, BMY2, ASL1,
AT1G71320, LSD1, AT4G26790, AT2G16250, AT2G38070, AT3G27900, AT3G28950, AT4G10955, AT5G39471, AT5G63350, AT5G65609, AGL48, SECE1, AT1G45403, AT5G60945, SCRL15, AT3G59660, AT4G01780, AT3G23770, PUB45, AT4G37030, SNOR111, RXF12, AT3G52640, AT2G01820,
GOS12, AT5G58680, JAL33, AT5G65530, RLP31, AT4G12890, AT5G51880, AT3G62080, AGP13, AT3G43431, AT3G24612, AT1G69800, AT3G05000, AT4G23350, ERF4, AT3G43590, AT1G30020, AT2G28400, ATSYP24, CYP705A24, AT4G38870, AT1G33440, AT2G18196, AT5G23920, ZFP6,
GTB1, MIR168a, AT5G44860, AT5G14290, AT5G10960, RMA1, AT1G12290, AT5G24490, AT2G02730, AT5G39730, AT1G30660, AT3G16117, AT1G49490, BIM1, AT1G73860, AT2G36860, AT1G70020, UPL5, AT1G61310, AT4G14300, AT3G21940, CLE12, AT4G39745, AT1G24220, AT3G25716,
AT2G28330, AT5G22090, RAD51, AT1G15640, MYB60, AT5G14210, AT3G42140, emb1138, AT4G30090, AT2G21560, AT3G24250, MYB305, CLA1, AT5G53830, AT1G34380, ARI11, NPC1, AT3G43240, IAMT1, UBP23, SIR, SPR1, AT4G17140, HTA12, UVI4,
AT3G04010, AT4G15710, GATA4, AT2G33010, AT1G31940, AT1G80120, AT1G23030, AT4G10530, AT3G02510, AT1G66620, UMAMIT25, NTF2B, MBD6, ARA1, AT1G76830, AT3G08530, BTR1L, MYB58, UGT76C2, AT1G33850, TMN7, AR781, AT5G37280, UMAMIT31, JAZ5,
AT1G53290, AT1G23950, PARVUS, ZIP7, CPK25, AT2G38160, AT2G36470, NAC038, AT1G14550, AT1G08170, NOI, AT1G65550, RLP46, NFU2, CBL1, ARI12, AT2G30780, RBOHB, SPP1, AT3G03828, AT2G40095, AT4G10210, AT1G44810, AT2G01667, MPK2,
ST4B, FTM1, AT2G12400, TIM9, AT1G17630, AT2G03505, AT4G20970, AT5G23110, AT3G10760, AT1G02670, AT2G02910, AT2G17680, AT3G15530, AT2G44010, LSH4, KNAT1, ASE1, AT4G18260, AT2G22520, AT2G19400, RTFL5, DWA2, AT1G35830, AT2G31040, IMPA-5,
MTM1, AT1G43720, AT4G17610, HDA7, AT1G71680, NAC2, AT2G43220, GTE4, AT1G33840, AT1G52100, AT3G13480, AT1G71528, AGL6, AT5G53420, CSLG3, HEC1, AT2G04031, AT3G26380, ABI5, AT4G18440, PAN, PIF3, ZIP2, AT1G63480, PIP5K2,
RHS19, AT2G40980, VRN1, MPK3, AT2G15560, MIR393b, LHB1B1, AT4G38050, AT5G19740, AT2G01600, AT5G61340, AT4G12820, UMAMIT30, CIP4.1, AT3G11830, AT1G62975, AT1G20735, AT4G10860, AT5G28960, AT4G38310, AT3G30840, AT1G66060, AT1G68140, AT3G54780, LTP4,
AT1G75060, AT3G55230, AT1G23450, AT2G36792, AT4G23432, AT3G11150, AT2G25270, ABCF4, AT5G20030, AT1G19500, AT5G65370, VAG2, AT1G68160, AT5G38840, AT3G21360, AT5G38310, SWEET8, AT5G47890, AT1G73380, SARK, AT1G27020, ECT9, AT5G66985, AT2G43340, ING1
